Phenotype: increased circulating cholesterol level
Species: Mus musculus
Database: Mouse Genome Informatics, Mammalian Phenotype annotations of single-gene genotypes
Description: greater than the normal amount in the blood of the principal sterol of vertebrates and the precursor of many steroids, including bile acids and steroid hormones; it is a component of the plasma membrane lipid bilayer and of plasma lipoproteins and can be found in all animal tissues
Identifier: MP:0005178
Synonyms: elevated total circulating cholesterol level; hypercholesterolaemia; hypercholesterolemia; increased total circulating cholesterol level
Parent terms: is a abnormal circulating cholesterol level; is a increased cholesterol level
Child terms with annotated genes: increased circulating LDL cholesterol level (78); increased circulating HDL cholesterol level (257); increased circulating VLDL cholesterol level (22)

Genes whose perturbation gives this phenotype (376):
- Grxcr1: Grxcr1<em1(IMPC)J>/Grxcr1<em1(IMPC)J>
- Slc28a1: Slc28a1<em1Govr>/Slc28a1<em1Govr> PMID:37264059
- Dnajc7: Dnajc7<tm1.2Neg>/Dnajc7<tm1.2Neg> PMID:25542016
- Dntt: Dntt<tm2b(KOMP)Wtsi>/Dntt<tm2b(KOMP)Wtsi>
- Rgs4 (regulator of G-protein signaling 4): Rgs4<tm1Dgen>/Rgs4<tm1Dgen>
- Elk3: Elk3<em1(IMPC)Ics>/Elk3<+>
- Hif1an: Hif1an<tm1.2Rsjo>/Hif1an<tm1.2Rsjo> PMID:20399150
- Jund: Jund<tm1Mya>/Jund<tm1Mya> PMID:24411941
- Pcsk2: Pcsk2<em1(IMPC)H>/Pcsk2<em1(IMPC)H>
- Ntf5: Ntf5<tm1b(EUCOMM)Hmgu>/Ntf5<tm1b(EUCOMM)Hmgu>
- Cav1: Cav1<em2(IMPC)Ics>/Cav1<em2(IMPC)Ics>
- Phf8 (PHD finger protein 8): Phf8<em2(IMPC)Wtsi>/Phf8<em2(IMPC)Wtsi>
- Tmem129 (transmembrane protein 129): Tmem129<tm1.1(KOMP)Vlcg>/Tmem129<tm1.1(KOMP)Vlcg>
- Secisbp2l (SECIS binding protein 2-like): Secisbp2l<em1(IMPC)J>/Secisbp2l<em1(IMPC)J>
- Fgf20: Fgf20<em1(IMPC)Ccpcz>/Fgf20<em1(IMPC)Ccpcz>
- Ube2j1: Ube2j1<tm1.1(NCOM)Mfgc>/Ube2j1<tm1.1(NCOM)Mfgc>
- C1ql4: C1ql4<tm1Lex>/C1ql4<tm1Lex> PMID:35579659
- Uox: Uox<em1Cli>/Uox<em1Cli> PMID:28729031
- Esr1: Esr1<tm1Ksk>/Esr1<tm1Ksk> PMID:11095962
- Ap2a2: Ap2a2<tm1b(EUCOMM)Wtsi>/Ap2a2<tm1b(EUCOMM)Wtsi>; Ap2a2<em1(IMPC)Wtsi>/Ap2a2<+>
- Hspa5: Hspa5<tm1.1(KOMP)Vlcg>/Hspa5<+>
- Lipg: Lipg<tm1Chan>/Lipg<tm1Chan> PMID:12601178; Lipg<tm1Chan>/Lipg<+> PMID:12601178; Lipg<tm1Tq>/Lipg<tm1Tq> PMID:12569160; 1 more
- Mgst1 (microsomal glutathione S-transferase 1): Mgst1<em1(IMPC)J>/Mgst1<em1(IMPC)J>
- Trub2 (TruB pseudouridine (psi) synthase family member 2): Trub2<tm2a(EUCOMM)Wtsi>/Trub2<+>
- Elmod2 (ELMO/CED-12 domain containing 2): Elmod2<tm1b(EUCOMM)Hmgu>/Elmod2<+>
- Lipe: Lipe<tm1Ishi>/Lipe<tm1Ishi> PMID:19723498
- Rhag: Rhag<em1(IMPC)Ccpcz>/Rhag<em1(IMPC)Ccpcz>
- Ffar4: Ffar4<tm1Gdds>/Ffar4<tm1Gdds> PMID:22343897
- Il10: Il10<tm1Cgn>/Il10<tm1Cgn> PMID:16709607
- Txndc11: Txndc11<em1(IMPC)J>/Txndc11<em1(IMPC)J>
- Ms4a4d: Ms4a4d<em1(IMPC)J>/Ms4a4d<em1(IMPC)J>
- Pparg: Pparg<tm2(tTA)Yba>/Pparg<+> PMID:17921248
- Brwd1: Brwd1<em1(IMPC)Tcp>/Brwd1<em1(IMPC)Tcp>
- Psen1: Psen1<tm1Lpr>/Psen1<tm1Lpr> PMID:16307858
- Mdk: Mdk<tm1.1(KOMP)Mbp>/Mdk<tm1.1(KOMP)Mbp>
- Cyp17a1: Cyp17a1<tm1b(EUCOMM)Wtsi>/Cyp17a1<tm1b(EUCOMM)Wtsi>
- Asxl2: Asxl2<tm1b(EUCOMM)Hmgu>/Asxl2<tm1b(EUCOMM)Hmgu>
- Lmna: Lmna<em1Fenz>/Lmna<+> PMID:36583724
- Eftud2: Eftud2<tm1b(KOMP)Wtsi>/Eftud2<+>
- Mc4r: Mc4r<tm1Matsu>/Mc4r<tm1Matsu> PMID:31990961
- Slc3a1 (solute carrier family 3, member 1): Slc3a1<pbl>/Slc3a1<pbl> PMID:12923163; Slc3a1<tm1.1(KOMP)Vlcg>/Slc3a1<tm1.1(KOMP)Vlcg>
- Stt3b: Stt3b<em1(IMPC)J>/Stt3b<+>
- Mpv17: Mpv17/Mpv17 PMID:1696177
- Gpat3: Gpat3<tm1Reg>/Gpat3<tm1Reg> PMID:24714397
- Gde1: Gde1<tm1b(EUCOMM)Hmgu>/Gde1<+>
- Alg8: Alg8<em1(IMPC)J>/Alg8<+>
- Apc (APC, WNT signaling pathway regulator): Apc<tm2Tno>/Apc<+> PMID:14522940
- Chrna7: Chrna7<tm1b(EUCOMM)Hmgu>/Chrna7<tm1b(EUCOMM)Hmgu>
- Dbi: Dbi<tm1Smdp>/Dbi<tm1Smdp> PMID:21106527
- Nphp3: Nphp3<pcy>/Nphp3<pcy> PMID:1385849
- Ap4m1: Ap4m1<tm1b(EUCOMM)Wtsi>/Ap4m1<tm1b(EUCOMM)Wtsi>
- Snx8: Snx8<tm2a(EUCOMM)Hmgu>/Snx8<tm2a(EUCOMM)Hmgu>
- Bmal1: Bmal1<tm1.2Shbi>/Bmal1<tm1.2Shbi> PMID:21966465
- Map3k10: Map3k10<tm1b(EUCOMM)Hmgu>/Map3k10<tm1b(EUCOMM)Hmgu>
- Adcyap1: Adcyap1<tm1Nms>/Adcyap1<tm1Nms> PMID:11579206
- Gt(ROSA)26Sor: Gt(ROSA)26Sor<tm1.1(Alb-PCSK9)Mby>/Gt(ROSA)26Sor<+> PMID:30646909
- Slc46a3: Slc46a3<tm1.1(KOMP)Vlcg>/Slc46a3<tm1.1(KOMP)Vlcg>
- Sln: Sln<tm1Peri>/Sln<tm1Peri> PMID:22961106
- Ptpn23 (protein tyrosine phosphatase, non-receptor type 23): Ptpn23<tm1b(EUCOMM)Hmgu>/Ptpn23<+>
- Plagl2: Plagl2<tm1Wjmv>/Plagl2<tm1Wjmv> PMID:17983586
- Apoe: Apoe<tm1Bres>/Apoe<tm1Bres> PMID:1423598; Apoe<tm1Bres>/Apoe<+> PMID:1423598; Apoe<tm1Lmh>/Apoe<tm1Lmh> PMID:7840811; 18 more
- Hlb300: Hlb300/?
- Slco1b2: Slco1b2<tm1Cdk>/Slco1b2<tm1Cdk> PMID:18296417
- Tfec: Tfec<tm1b(KOMP)Wtsi>/Tfec<tm1b(KOMP)Wtsi>
- Bbs4: Bbs4<Gt1Nk>/Bbs4<Gt1Nk> PMID:16794820
- Ferry3: D6Wsu163e<tm1b(EUCOMM)Wtsi>/D6Wsu163e<tm1b(EUCOMM)Wtsi>
- Apoa1: Apoa1<tm1Unc>/Apoa1<tm1Unc> PMID:9795222
- Cd36: Cd36<tm1Mfe>/Cd36<tm1Mfe> PMID:10383407
- G6pc1: G6pc1<tm1Jyc>/G6pc1<tm1Jyc> PMID:8640227; G6pc1<tm2.2Jyc>/G6pc1<tm2.2Jyc> PMID:19548314; G6pc1<em1Jyc>/G6pc1<em1Jyc> PMID:33359667
- Kif13b: Kif13b<tm1.1Noh>/Kif13b<tm1.1Noh> PMID:24469637; Kif13b<Gt(AF0005)Wtsi>/Kif13b<Gt(AF0005)Wtsi> PMID:31487503
- Ggps1: Ggps1<tm1b(EUCOMM)Wtsi>/Ggps1<+>
- Epm2a: Epm2a<tm1Kzy>/Epm2a<tm1Kzy> PMID:21493628
- Tbc1d5: Tbc1d5<em1(IMPC)J>/Tbc1d5<em1(IMPC)J>
- Wdfy2: Wdfy2<tm1.1Wgz>/Wdfy2<tm1.1Wgz> PMID:32641353
- chohr2: chohr2/chohr2 PMID:15342683
- Ccl9: Ccl9<tm1(KOMP)Vlcg>/Ccl9<tm1(KOMP)Vlcg>
- Wrn: Wrn<tm1Led>/Wrn<tm1Led> PMID:16330174
- Prr5: Prr5<em1(IMPC)J>/Prr5<em1(IMPC)J>
- Ubiad1: Ubiad1<tm1.1Thka>/Ubiad1<+> PMID:25127365
- Duoxa2: Duoxa2<tm1b(KOMP)Wtsi>/Duoxa2<tm1b(KOMP)Wtsi>
- Slc10a6: Slc10a6<tm1Jmge>/Slc10a6<tm1Jmge> PMID:28743544
- Snx15 (sorting nexin 15): Snx15<tm1.1(KOMP)Vlcg>/Snx15<tm1.1(KOMP)Vlcg>
- Cyp19a1 (cytochrome P450, family 19, subfamily a, polypeptide 1): Cyp19a1<tm1Toda>/Cyp19a1<tm1Toda> PMID:12553872; Cyp19a1<tm1Esi>/Cyp19a1<tm1Esi> PMID:11070087; Cyp19a1<tm1b(EUCOMM)Hmgu>/Cyp19a1<tm1b(EUCOMM)Hmgu>
- Ctf1 (cardiotrophin 1): Ctf1<tm1Msd>/Ctf1<tm1Msd> PMID:21803294
- anx: anx/anx PMID:6595305
- Art5: Art5<em1(IMPC)J>/Art5<em1(IMPC)J>
- Prdm12: Prdm12<tm2b(EUCOMM)Hmgu>/Prdm12<+>
- Trappc9: Trappc9<tm1a(EUCOMM)Wtsi>/Trappc9<tm1a(EUCOMM)Wtsi> PMID:32877400
- Mocos: Mocos<em2(IMPC)Ics>/Mocos<+>
- Txnip: Txnip<tm1Jjy>/Txnip<tm1Jjy> PMID:16254043; Txnip<Hyplip1>/Txnip<Hyplip1> PMID:9537422
- Kctd1 (potassium channel tetramerisation domain containing 1): Kctd1<em1(IMPC)J>/Kctd1<em1(IMPC)J>
- S2bpcox16: S2bpcox16<em1(IMPC)J>/S2bpcox16<em1(IMPC)J>
- Chohd2: Chohd2/Chohd2<+> PMID:15342683
- Slc9a4: Slc9a4<tm1b(EUCOMM)Wtsi>/Slc9a4<tm1b(EUCOMM)Wtsi>
- Lep: Lep<ob>/Lep<ob> PMID:8177042; Lep<ob>/Lep<ob> PMID:12453895; Lep<ob>/Lep<ob> PMID:11445560; 1 more
- Igfals: Igfals<tm1b(KOMP)Wtsi>/Igfals<tm1b(KOMP)Wtsi>
- Fstl1: Fstl1<tm1b(EUCOMM)Hmgu>/Fstl1<tm1b(EUCOMM)Hmgu>
- Pon2: Pon2<tm1b(EUCOMM)Hmgu>/Pon2<tm1b(EUCOMM)Hmgu>
- Mettl22: Mettl22<tm1.1(KOMP)Vlcg>/Mettl22<tm1.1(KOMP)Vlcg>
- Snx6: Snx6<em1(IMPC)J>/Snx6<em1(IMPC)J>
- Arrb2: Arrb2<tm1.1(KOMP)Vlcg>/Arrb2<tm1.1(KOMP)Vlcg>
- Plxnc1: Plxnc1<em1(IMPC)Mbp>/Plxnc1<em1(IMPC)Mbp>
- Irgm1: Irgm1<em1(IMPC)Wtsi>/Irgm1<em1(IMPC)Wtsi>
- Gimap6: Gimap6<tm1b(KOMP)Wtsi>/Gimap6<tm1b(KOMP)Wtsi>
- Tspan17: Tspan17<em1(IMPC)H>/Tspan17<em1(IMPC)H>
- Soat1: Soat1<tm1Far>/Soat1<tm1Far> PMID:8943057
- Ift43: Ift43<tm1b(EUCOMM)Hmgu>/Ift43<+>
- Lpcat2 (lysophosphatidylcholine acyltransferase 2): Lpcat2<em1(IMPC)J>/Lpcat2<em1(IMPC)J>
- Ism1: Ism1<em1(IMPC)Ccpcz>/Ism1<em1(IMPC)Ccpcz>
- Gcgr (glucagon receptor): Gcgr<tm1.1(KOMP)Vlcg>/Gcgr<tm1.1(KOMP)Vlcg>
- Ldlr: Ldlr<tm1Her>/Ldlr<tm1Her> PMID:21690266; Ldlr<Hlb301>/Ldlr<Hlb301>; Ldlr<Hlb301>/Ldlr<+>; 9 more
- Snrk: Snrk<tm1Rra>/Snrk<tm1Rra> PMID:25505152
- Lpl: Lpl<tm1Bres>/Lpl<tm1Bres> PMID:8675619; Lpl<tm1Bres>/Lpl<+> PMID:8675619; Lpl<tm1Sem>/Lpl<tm1Sem> PMID:7759497; 1 more
- Nucks1: Nucks1<tm1b(EUCOMM)Hmgu>/Nucks1<tm1b(EUCOMM)Hmgu>
- Vldlr: Vldlr<tm1Her>/Vldlr<tm1Her> PMID:15840700
- Zmym4: Zmym4<em1(IMPC)Wtsi>/Zmym4<+>
- Rmrp: Rmrp<em1(IMPC)Ccpcz>/Rmrp<+>
- Hlb245: Hlb245/?
- Tlr5: Tlr5<tm1Flv>/Tlr5<tm1Flv> PMID:20203013
- C4bp: C4bp<tm1b(KOMP)Wtsi>/C4bp<tm1b(KOMP)Wtsi>
- Cyp7a1: Cyp7a1<tm1b(EUCOMM)Wtsi>/Cyp7a1<tm1b(EUCOMM)Wtsi>
- Pllp: Pllp<tm1(KOMP)Vlcg>/Pllp<tm1(KOMP)Vlcg>
- Taf2: Taf2<tm1b(EUCOMM)Hmgu>/Taf2<+>
- Nnt: Nnt<em1(IMPC)H>/Nnt<em1(IMPC)H>
- Pitpnc1 (phosphatidylinositol transfer protein, cytoplasmic 1): Pitpnc1<em1(IMPC)Kmpc>/Pitpnc1<em1(IMPC)Kmpc>
- Ercc8 (excision repaiross-complementing rodent repair deficiency, complementation group 8): Ercc8<em1(IMPC)H>/Ercc8<em1(IMPC)H>
- E130308A19Rik: E130308A19Rik<em1(IMPC)J>/E130308A19Rik<em1(IMPC)J>
- Rnf25: Rnf25<tm1.1(KOMP)Vlcg>/Rnf25<tm1.1(KOMP)Vlcg>
- Hlb299: Hlb299/?
- Ampd2: Ampd2<m4521Dajl>/Ampd2<m4521Dajl> PMID:18974039; Ampd2<tm1b(EUCOMM)Hmgu>/Ampd2<tm1b(EUCOMM)Hmgu>
- Bloc1s1: Bloc1s1<tm1a(EUCOMM)Hmgu>/Bloc1s1<+>
- Ecrg4: Ecrg4<tm1b(EUCOMM)Hmgu>/Ecrg4<tm1b(EUCOMM)Hmgu>
- Chohd4: Chohd4/Chohd4<+> PMID:15342683
- Zfp715: Zfp715<tm1a(EUCOMM)Hmgu>/Zfp715<tm1a(EUCOMM)Hmgu>
- Arhgdia: Arhgdia<tm1Ytk>/Arhgdia<tm1Ytk> PMID:10498891
- Fgf23: Fgf23<tm1Tyam>/Fgf23<tm1Tyam> PMID:14966565
- Nptn: Nptn<tm1b(EUCOMM)Hmgu>/Nptn<tm1b(EUCOMM)Hmgu>
- Chohd6: Chohd6/Chohd6<+> PMID:15342683
- Tchp: Tchp<tm1a(EUCOMM)Wtsi>/Tchp<tm1a(EUCOMM)Wtsi>
- Scarb1: Scarb1<tm1Dhu>/Scarb1<tm1Dhu> PMID:9539787; Scarb1<tm1Kri>/Scarb1<tm1Kri> PMID:9356497; Scarb1<tm1Kri>/Scarb1<+> PMID:9356497; 6 more
- Chohd3: Chohd3/Chohd3<+> PMID:15342683
- Lcn2: Lcn2<tm1Aade>/Lcn2<tm1Aade> PMID:20332347
- Ttc17: Ttc17<em1(IMPC)J>/Ttc17<em1(IMPC)J>
- Ct45a: Ct45a<tm1e(KOMP)Wtsi>/Y; Ct45a<tm1e(KOMP)Wtsi>/Ct45a<tm1e(KOMP)Wtsi>
- Slc37a4: Slc37a4<tm1Jyc>/Slc37a4<tm1Jyc> PMID:12925567
- Gfpt1: Gfpt1<tm1b(EUCOMM)Wtsi>/Gfpt1<+>
- Usp53: Usp53<em1(IMPC)Tcp>/Usp53<em1(IMPC)Tcp>
- Mcu (mitochondrial calcium uniporter): Mcu<tm1b(EUCOMM)Hmgu>/Mcu<+>
- Sirt6: Sirt6<tm1a(EUCOMM)Wtsi>/Sirt6<+>
- Pon3 (paraoxonase 3): Pon3<tm1Dmsh>/Pon3<tm1Dmsh> PMID:25477283
- Cd22: Cd22<tm1b(EUCOMM)Wtsi>/Cd22<tm1b(EUCOMM)Wtsi>
- Aqp1: Aqp1<tm1b(EUCOMM)Wtsi>/Aqp1<tm1b(EUCOMM)Wtsi>
- Trappc10: Trappc10<tm1b(KOMP)Wtsi>/Trappc10<tm1b(KOMP)Wtsi>
- Firrm: Firrm<tm1a(EUCOMM)Hmgu>/Firrm<+>
- Clock: Clock<m1Jt>/Clock<m1Jt> PMID:15845877
- Lca5l: Lca5l<em1(IMPC)Ics>/Lca5l<em1(IMPC)Ics>
- Zfp175: Zfp175<tm1b(EUCOMM)Wtsi>/Zfp175<tm1b(EUCOMM)Wtsi>
- Ak4: Ak4<em1(IMPC)Kmpc>/Ak4<em1(IMPC)Kmpc>
- Gpihbp1: Gpihbp1<tm1Sgy>/Gpihbp1<tm1Sgy> PMID:17403372
- Wdr53: Wdr53<em1(IMPC)J>/Wdr53<em1(IMPC)J>
- Sdc1 (syndecan 1): Sdc1<em1(IMPC)H>/Sdc1<em1(IMPC)H>
- Fndc7: Fndc7<tm1.1(KOMP)Vlcg>/Fndc7<tm1.1(KOMP)Vlcg>
- urehr1: urehr1/urehr1 PMID:17264314
- Trpc2: Trpc2<Gt(OST448844)Lex>/Trpc2<Gt(OST448844)Lex>
- Tpo: Tpo<em1(IMPC)H>/Tpo<em1(IMPC)H>
- Tm9sf4: Tm9sf4<tm1a(KOMP)Wtsi>/Tm9sf4<tm1a(KOMP)Wtsi>
- Nos3: Nos3<tm1Unc>/Nos3<tm1Unc> PMID:11457755
- Sstr1: Sstr1<tm1Dgen>/Sstr1<tm1Dgen>
- Atg2b: Atg2b<em1(IMPC)J>/Atg2b<em1(IMPC)J>
- Cyp27a1: Cyp27a1<tm1Elt>/Cyp27a1<tm1Elt> PMID:11001949
- Atp11c: Atp11c<em1(IMPC)J>/Y; Atp11c<em1(IMPC)J>/Atp11c<em1(IMPC)J>
- Ap1m2: Ap1m2<tm1.1Ohno>/Ap1m2<tm1.1Ohno> PMID:23684748
- Irs2: Irs2<tm1Tka>/Irs2<tm1Tka> PMID:12810606
- Gulo: Gulo<tm1Mae>/Gulo<tm1Mae> PMID:10639167; Gulo<em1(IMPC)Ccpcz>/Gulo<em1(IMPC)Ccpcz>
- Kctd19: Kctd19<em1(IMPC)J>/Kctd19<em1(IMPC)J>
- Tns2: Tns2<nph>/Tns2<nph> PMID:2523501
- Dguok (deoxyguanosine kinase): Dguok<tm1.1Anka>/Dguok<tm1.1Anka> PMID:31127938
- Slc5a5: Slc5a5<tm1b(KOMP)Wtsi>/Slc5a5<tm1b(KOMP)Wtsi>
- Serpina12: Serpina12<tm1Jwada>/Serpina12<tm1Jwada> PMID:22837305
- Bscl2 (BSCL2 lipid droplet biogenesis associated, seipin): Bscl2<tm1.2Gliu>/Bscl2<tm1.2Gliu> PMID:21551454; Bscl2<tm1b(EUCOMM)Hmgu>/Bscl2<tm1b(EUCOMM)Hmgu>
- Kmt2b: Kmt2b<Gena263>/Kmt2b<+> PMID:23826075
- Rec8: Rec8<tm1b(KOMP)Wtsi>/Rec8<tm1b(KOMP)Wtsi>
- 2010003K11Rik: 2010003K11Rik<em1Cya>/2010003K11Rik<em1Cya> PMID:35093589
- Sec61a1: Sec61a1<m1Gek>/Sec61a1<m1Gek> PMID:19934005
- Clps: Clps<tm1Lowe>/Clps<tm1Lowe> PMID:11751900; Clps<tm2.1Lowe>/Clps<tm2.1Lowe> PMID:19622781
- Duox2 (dual oxidase 2): Duox2<em1(IMPC)Mbp>/Duox2<em1(IMPC)Mbp>
- Gpbar1: Gpbar1<tm1Ktan>/Gpbar1<tm1Ktan> PMID:17065403
- Cxcl9: Cxcl9<tm1b(EUCOMM)Wtsi>/Cxcl9<tm1b(EUCOMM)Wtsi>
- Stx2: Stx2<tm1b(EUCOMM)Wtsi>/Stx2<tm1b(EUCOMM)Wtsi>
- Sirt3: Sirt3<tm1.1Fwa>/Sirt3<tm1.1Fwa> PMID:21856199
- Plvap: Plvap<tm1.2Rvst>/Plvap<tm1.2Rvst> PMID:23237953
- Cdkn1b (cyclin dependent kinase inhibitor 1B): Cdkn1b<tm1Ako>/Cdkn1b<tm1Ako> PMID:15469964
- Lrrk1: Lrrk1<tm1b(KOMP)Wtsi>/Lrrk1<tm1b(KOMP)Wtsi>
- Trip13: Trip13<tm1.1(KOMP)Vlcg>/Trip13<tm1.1(KOMP)Vlcg>
- Fgf10: Fgf10<tm1b(EUCOMM)Wtsi>/Fgf10<+>
- Aspn: Aspn<tm1b(EUCOMM)Hmgu>/Aspn<tm1b(EUCOMM)Hmgu>
- Ncapd3: Ncapd3<em1(IMPC)J>/Ncapd3<+>
- Flvcr2: Flvcr2<tm1a(EUCOMM)Hmgu>/Flvcr2<+>
- Lmf1: Lmf1<cld>/Lmf1<cld> PMID:6857276; Lmf1<Gt(OST195742)Lex>/Lmf1<Gt(OST195742)Lex> PMID:25302068
- chohr3: chohr3/chohr3 PMID:15342683
- Rexo2 (RNA exonuclease 2): Rexo2<tm1b(EUCOMM)Wtsi>/Rexo2<+>
- Adipor1: Adipor1<tm1Dgen>/Adipor1<tm1Dgen> PMID:17327425; Adipor1<tm1b(EUCOMM)Hmgu>/Adipor1<tm1b(EUCOMM)Hmgu>
- Chohd5: Chohd5/Chohd5<+> PMID:15342683
- Gpr39: Gpr39<tm1Lex>/Gpr39<tm1Lex> PMID:17030183
- Neu2 (neuraminidase 2): Neu2<em1Kyp>/Neu2<em1Kyp> PMID:35217678
- Cib2: Cib2<tm1b(EUCOMM)Wtsi>/Cib2<tm1b(EUCOMM)Wtsi>
- Kdm3a: Kdm3a<tm1.1Yzha>/Kdm3a<tm1.1Yzha> PMID:19194461; Kdm3a<tm1.1Jsak>/Kdm3a<tm1.1Jsak> PMID:19624751
- hlb241: hlb241/?
- Ces1g: Ces1g<tm1Reli>/Ces1g<tm1Reli> PMID:22806626
- Gm94: Gm94<tm1b(KOMP)Wtsi>/Gm94<+>
- Spryd3: Spryd3<tm1b(EUCOMM)Hmgu>/Spryd3<tm1b(EUCOMM)Hmgu>
- Kcne3: Kcne3<tm1Gwab>/Kcne3<tm1Gwab> PMID:24225147
- Bnip3: Bnip3<em1(IMPC)Mbp>/Bnip3<em1(IMPC)Mbp>
- Gpd2: Gpd2<tm1Tka>/Gpd2<tm1Tka> PMID:17591776
- Uaca: Uaca<tm1Kiy>/Uaca<tm1Kiy> PMID:19637241
- Abcg8: Abcg8<tm1b(KOMP)Wtsi>/Abcg8<tm1b(KOMP)Wtsi>
- Lepr: Lepr<db>/Lepr<db> PMID:26441241; Lepr<db-Pas>/Lepr<db-Pas> PMID:3882910; Lepr<db>/Lepr<db> PMID:8177042; 6 more
- Cacng3: Cacng3<tm1Dgen>/Cacng3<tm1Dgen>
- Arhgef38: Arhgef38<tm1a(KOMP)Wtsi>/Arhgef38<tm1a(KOMP)Wtsi>
- Ldlrap1: Ldlrap1<tm1Her>/Ldlrap1<tm1Her> PMID:12746448; Ldlrap1<Gt(OST149604)Lex>/Ldlrap1<Gt(OST149604)Lex> PMID:15472122
- Prkra (protein kinase, interferon inducible double stranded RNA dependent activator): Prkra<em1(IMPC)H>/Prkra<em1(IMPC)H>
- Otud6a: Otud6a<tm1(KOMP)Vlcg>/Otud6a<tm1(KOMP)Vlcg>
- Pom121l2: Pom121l2<em1(IMPC)J>/Pom121l2<em1(IMPC)J>
- Tgfb1i1 (transforming growth factor beta 1 induced transcript 1): Tgfb1i1<tm1b(KOMP)Wtsi>/Tgfb1i1<tm1b(KOMP)Wtsi>
- Aspm (abnormal spindle microtubule assembly): Aspm<tm1a(KOMP)Wtsi>/Aspm<tm1a(KOMP)Wtsi>
- Bco1: Bco1<tm1Dnp>/Bco1<tm1Dnp> PMID:17855355
- Serf1: Serf1<tm1a(EUCOMM)Hmgu>/Serf1<tm1a(EUCOMM)Hmgu>
- Fto: Fto<I367F>/Fto<I367F> PMID:19680540
- Agl (amylo-1,6-glucosidase, 4-alpha-glucanotransferase): Agl<tm1b(EUCOMM)Wtsi>/Agl<tm1b(EUCOMM)Wtsi>
- Nmu: Nmu<tm1Mko>/Nmu<tm1Mko> PMID:15448684
- Clpp: Clpp<tm1a(EUCOMM)Wtsi>/Clpp<tm1a(EUCOMM)Wtsi>
- Ankrd11: Ankrd11<tm1b(EUCOMM)Wtsi>/Ankrd11<+>
- chohr1: chohr1/chohr1 PMID:15342683
- Brd2: Brd2<Gt(RRT234)Byg>/Brd2<+> PMID:19883376
- Zfp202: Zfp202<em1(IMPC)J>/Zfp202<em1(IMPC)J>
- Mir33: Mir33<tm1.1Koho>/Mir33<tm1.1Koho> PMID:20855588
- Wnt1: Wnt1<tm1b(EUCOMM)Wtsi>/Wnt1<+>
- Rnf10: Rnf10<tm1a(KOMP)Wtsi>/Rnf10<tm1a(KOMP)Wtsi>
- Rsbn1 (rosbin, round spermatid basic protein 1): Rsbn1<tm1b(EUCOMM)Wtsi>/Rsbn1<+>
- Tshr: Tshr<hyt>/Tshr<hyt> PMID:7209519
- Nr1h4: Nr1h4<tm1Gonz>/Nr1h4<tm1Gonz> PMID:11030617; Nr1h4<tm1Gonz>/Nr1h4<tm1Gonz> PMID:17720959; Nr1h4<tm1Gonz>/Nr1h4<tm1Gonz> PMID:18820241; 1 more
- Nab1 (Ngfi-A binding protein 1): Nab1<em1(IMPC)H>/Nab1<em1(IMPC)H>
- Npl (N-acetylneuraminate pyruvate lyase): Npl<Gt(OST15553)Lex>/Npl<Gt(OST15553)Lex>
- Scimp: Scimp<tm1Lex>/Scimp<tm1Lex>
- Cfap119: Cfap119<tm1b(EUCOMM)Hmgu>/Cfap119<tm1b(EUCOMM)Hmgu>
- Hpn: Hpn<Hlb320>/?
- hlb242: hlb242/?
- Ikzf2: Ikzf2<em2(IMPC)H>/Ikzf2<em2(IMPC)H>
- Ncoa6: Ncoa6<tm2Jxu>/Ncoa6<tm2Jxu> PMID:17908797
- Banp: Banp<em1(IMPC)J>/Banp<+>
- Rnf144b: Rnf144b<tm1b(EUCOMM)Hmgu>/Rnf144b<tm1b(EUCOMM)Hmgu>
- Slc10a3: Slc10a3<em1(IMPC)J>/Y; Slc10a3<em1(IMPC)J>/Slc10a3<em1(IMPC)J>
- Gnmt: Gnmt<tm1Ymac>/Gnmt<tm1Ymac> PMID:17937387
- Hint2: Hint2<tm1.1Geno>/Hint2<tm1.1Geno> PMID:22961760
- Rasal3: Rasal3<tm1b(EUCOMM)Hmgu>/Rasal3<tm1b(EUCOMM)Hmgu>
- Tub: Tub<tub>/Tub<tub> PMID:8177042
- Lrba: Lrba<em1(IMPC)Wtsi>/Lrba<em1(IMPC)Wtsi>
- Pik3c2g: Pik3c2g<tm1Ehi>/Pik3c2g<tm1Ehi> PMID:26100075
- Tmc7: Tmc7<em1(IMPC)Mbp>/Tmc7<em1(IMPC)Mbp>
- Pdzk1: Pdzk1<tm1Oko>/Pdzk1<tm1Oko> PMID:12556478; Pdzk1<tm2b(EUCOMM)Wtsi>/Pdzk1<+>
- Ppil3: Ppil3<tm1b(EUCOMM)Wtsi>/Ppil3<tm1b(EUCOMM)Wtsi>
- Ehmt1: Ehmt1<tm1b(EUCOMM)Hmgu>/Ehmt1<+>
- Usp47: Usp47<tm1b(EUCOMM)Wtsi>/Usp47<tm1b(EUCOMM)Wtsi>
- Gpr26: Gpr26<tm1Yugs>/Gpr26<tm1Yugs> PMID:22815809
- Cps1: Cps1<em1(IMPC)H>/Cps1<+>
- Hlb239: Hlb239/?
- Fam81b: Fam81b<em1(IMPC)J>/Fam81b<em1(IMPC)J>
- Cidec: Cidec<tm1b(EUCOMM)Wtsi>/Cidec<tm1b(EUCOMM)Wtsi>
- Dsg1c: Dsg1c<em1(IMPC)Mbp>/Dsg1c<em1(IMPC)Mbp>
- Fgf21: Fgf21<tm1Emf>/Fgf21<tm1Emf> PMID:19819944
- Nup205: Nup205<em1(IMPC)J>/Nup205<+>
- Obp2a: Obp2a<tm1b(EUCOMM)Wtsi>/Obp2a<tm1b(EUCOMM)Wtsi>
- Slc2a8: Slc2a8<tm1Khm>/Slc2a8<tm1Khm> PMID:22822162
- Nodal: Nodal<tm1b(EUCOMM)Wtsi>/Nodal<+>
- Sqstm1: Sqstm1<em1Kmts>/Sqstm1<+> PMID:37306101
- Ppara: Ppara<tm1Gonz>/Ppara<tm1Gonz> PMID:11495927; Ppara<tm1Gonz>/Ppara<tm1Gonz> PMID:16054078
- Hnf4a: Hnf4a<tm1b(EUCOMM)Hmgu>/Hnf4a<+>
- Lrp3: Lrp3<em1Cya>/Lrp3<em1Cya> PMID:36414669
- Aqp3: Aqp3<tm2b(EUCOMM)Wtsi>/Aqp3<tm2b(EUCOMM)Wtsi>
- Npc1: Npc1<m1N>/Npc1<m1N> PMID:6257302
- Dgkk: Dgkk<em1(IMPC)Ics>/Y
- H3f3b: H3f3b<tm1.1(KOMP)Mbp>/H3f3b<tm1.1(KOMP)Mbp>
- Reg3g: Reg3g<tm1a(KOMP)Wtsi>/Reg3g<tm1a(KOMP)Wtsi>
- Mecp2: Mecp2<tm1.1Bird>/Y PMID:23892605
- Cdc42: Cdc42<tm1b(EUCOMM)Hmgu>/Cdc42<+>
- Osbpl8: Osbpl8<Gt(DD0748)Wtsi>/Osbpl8<Gt(DD0748)Wtsi> PMID:23554939
- Sirt2: Sirt2<tm1a(EUCOMM)Wtsi>/Sirt2<tm1a(EUCOMM)Wtsi>
- Pbx3: Pbx3<tm1a(EUCOMM)Wtsi>/Pbx3<tm1a(EUCOMM)Wtsi>
- Uhmk1: Uhmk1<tm1Enbl>/Uhmk1<tm1Enbl> PMID:19033656
- Arv1 (ARV1 homolog, fatty acid homeostasis modulator): Arv1<tm1.2Geno>/Arv1<+> PMID:29491146
- Cyp2c23: Cyp2c23<tm1b(EUCOMM)Hmgu>/Cyp2c23<tm1b(EUCOMM)Hmgu>
- Aqp8: Aqp8<tm1Ask>/Aqp8<tm1Ask> PMID:15647389
- Clcnkb: Clcnkb<em1(IMPC)Mbp>/Clcnkb<em1(IMPC)Mbp>
- Acot12: Acot12<em1Holi>/Acot12<em1Holi> PMID:37150501
- Armc3: Armc3<em1(IMPC)J>/Armc3<+>
- Ing5: Ing5<em1(IMPC)J>/Ing5<em1(IMPC)J>
- Serpinb2: Serpinb2<tm1b(EUCOMM)Wtsi>/Serpinb2<tm1b(EUCOMM)Wtsi>
- Kat8: Kat8<em1(IMPC)Mbp>/Kat8<+>
- Adcy10: Adcy10<tm1Lex>/Adcy10<tm1Lex>
- Rgsc679: Rgsc679/Rgsc679<+>
- Yae1d1 (Yae1 domain containing 1): Yae1d1<tm1b(EUCOMM)Hmgu>/Yae1d1<+>
- Cebpa: Cebpa<m4443Dajl>/Cebpa<m4443Dajl> PMID:18974039
- Cdh9: Cdh9<tm1b(KOMP)Wtsi>/Cdh9<tm1b(KOMP)Wtsi>
- Rbm14: Rbm14<tm1a(KOMP)Wtsi>/Rbm14<tm1a(KOMP)Wtsi>
- Zc3h13: Zc3h13<em1(IMPC)J>/Zc3h13<+>
- Abcg2: Abcg2<tm1.1(KOMP)Vlcg>/Abcg2<tm1.1(KOMP)Vlcg>
- Hbs1l: Hbs1l<tm1a(KOMP)Wtsi>/Hbs1l<tm1a(KOMP)Wtsi>
- Btbd9: Btbd9<tm1b(EUCOMM)Wtsi>/Btbd9<tm1b(EUCOMM)Wtsi>
- Echdc1: Echdc1<em1(IMPC)J>/Echdc1<em1(IMPC)J> PMID:38417553
- Dlk1: Dlk1<tm1Hsul>/Dlk1<tm1Hsul> PMID:12101250
- Ddi2: Rsc1a1<tm1Koep>/Rsc1a1<tm1Koep> PMID:15601832
- Ube3c: Ube3c<tm1b(EUCOMM)Hmgu>/Ube3c<tm1b(EUCOMM)Hmgu>
- Hsd11b1: Hsd11b1<tm1Yko>/Hsd11b1<tm1Yko> PMID:11546766
- 1700008P02Rik: 1700008P02Rik<em1(IMPC)J>/1700008P02Rik<em1(IMPC)J>
- Apoa2 (apolipoprotein A-II): Apoa2<b>/? PMID:15997185
- Tcaim: Tcaim<tm1b(EUCOMM)Wtsi>/Tcaim<tm1b(EUCOMM)Wtsi>
- Serpinb5: Serpinb5<tm1b(KOMP)Wtsi>/Serpinb5<tm1b(KOMP)Wtsi>
- Slc7a2: Slc7a2<tm1b(EUCOMM)Hmgu>/Slc7a2<tm1b(EUCOMM)Hmgu>
- Usp12: Usp12<tm1b(EUCOMM)Hmgu>/Usp12<tm1b(EUCOMM)Hmgu>
- Lipc: Lipc<tm1Unc>/Lipc<tm1Unc> PMID:7852377; Lipc<tm1Unc>/Lipc<tm1Unc> PMID:17431181
- Cmpk2: Cmpk2<tm1b(KOMP)Wtsi>/Cmpk2<tm1b(KOMP)Wtsi>
- Prdx3: Prdx3<tm1Hjha>/Prdx3<tm1Hjha> PMID:21902452
- Grm3: Grm3<tm1b(KOMP)Wtsi>/Grm3<tm1b(KOMP)Wtsi>
- Pik3c2a: Pik3c2a<Gt(OST288105)Lex>/Pik3c2a<Gt(OST288105)Lex> PMID:20974805
- Parp4: Parp4<em1(IMPC)Mbp>/Parp4<em1(IMPC)Mbp>
- Col4a5: Col4a5<tm1b(EUCOMM)Wtsi>/Y; Col4a5<tm1b(EUCOMM)Wtsi>/Col4a5<tm1b(EUCOMM)Wtsi>
- Unc5cl: Unc5cl<em1(IMPC)Mbp>/Unc5cl<em1(IMPC)Mbp>
- Hnf1a: Hnf1a<tm1Mya>/Hnf1a<tm1Mya> PMID:8598044; Hnf1a<tm2Mya>/Hnf1a<tm2Mya> PMID:8598044
- Nr1h3: Nr1h3<tm1Djm>/Nr1h3<tm1Djm> PMID:9630215
- Osmr: Osmr<tm1Mtan>/Osmr<tm1Mtan> PMID:24695736
- Cspg4: Cspg4<tm1Wbst>/Cspg4<tm1Wbst> PMID:22295099
- Cpe: Cpe<fat>/Cpe<fat> PMID:8177042
- Tbc1d9b: Tbc1d9b<em1(IMPC)J>/Tbc1d9b<em1(IMPC)J>
- Cdkn1a: Cdkn1a<tm1Tyj>/Cdkn1a<tm1Tyj> PMID:15469964
- Rab43: Rab43<tm1.1(KOMP)Vlcg>/Rab43<tm1.1(KOMP)Vlcg>
- Lamb2: Lamb2<npht>/Lamb2<npht> PMID:24293254
- Ralgapa1: Ralgapa1<tm1.1Schen>/Ralgapa1<tm1.1Schen> PMID:30989113
- Rfc1: Rfc1<tm1b(KOMP)Mbp>/Rfc1<+>
- Cyp2c70: Cyp2c70<em1Utr>/Cyp2c70<em1Utr> PMID:31645370
- Rrm2b: Rrm2b<Gt(OST85254)Lex>/Rrm2b<Gt(OST85254)Lex> PMID:15723268
- Oca2: Oca2<p-30PUb>/Oca2<p-x> PMID:15051828
- hlb243: hlb243/hlb243
- Trh: Trh<em1(IMPC)Tcp>/Trh<em1(IMPC)Tcp>
- Nrxn2: Nrxn2<em1(IMPC)H>/Nrxn2<em1(IMPC)H>
- Snap25: Snap25<tm1.1Bark>/Snap25<tm1.1Bark> PMID:26195742
- Tmem9b: Tmem9b<em1(IMPC)J>/Tmem9b<em1(IMPC)J>
- Megf6: Megf6<em1(IMPC)Kmpc>/Megf6<em1(IMPC)Kmpc>
- Entr1: Entr1<em1(IMPC)Mbp>/Entr1<em1(IMPC)Mbp>
- Agpat2: Agpat2<tm1Garg>/Agpat2<tm1Garg> PMID:26880786
- Pdpn: Pdpn<tm1b(EUCOMM)Wtsi>/Pdpn<+>
- Fpr3: Fpr3<tm1b(EUCOMM)Hmgu>/Fpr3<tm1b(EUCOMM)Hmgu>
- Scp2: Scp2<tm1Kier>/Scp2<tm1Kier> PMID:17068117
- Apoc1: Apoc1<tm1Lmh>/Apoc1<tm1Lmh> PMID:7848292
- Mettl16: Mettl16<tm1b(KOMP)Mbp>/Mettl16<+>
- Stx6: Stx6<em1(IMPC)H>/Stx6<em1(IMPC)H>
- Alms1: Alms1<Gt(XH152)Byg>/Alms1<Gt(XH152)Byg> PMID:16000322
- Nisch: Nisch<tm1b(EUCOMM)Hmgu>/Nisch<tm1b(EUCOMM)Hmgu>
- Cacfd1: Cacfd1<tm1Lex>/Cacfd1<tm1Lex>
- Atxn2: Atxn2<tm1.1Aub>/Atxn2<tm1.1Aub> PMID:18250099
- Cdca7l: Cdca7l<em1(IMPC)Mbp>/Cdca7l<em1(IMPC)Mbp>
- Sla2: Sla2<em1(IMPC)Ccpcz>/Sla2<em1(IMPC)Ccpcz>
- Angptl6: Angptl6<tm1Yo>/Angptl6<tm1Yo> PMID:15778720
- Dtx1: Dtx1<em1(IMPC)H>/Dtx1<em1(IMPC)H>
- Gemin4: Gemin4<em1(IMPC)Ics>/Gemin4<+>
- Bltp3b: Bltp3b<em1(IMPC)J>/Bltp3b<em1(IMPC)J>
- Or9g4: Or9g4<em1(IMPC)Mbp>/Or9g4<em1(IMPC)Mbp>
- Rbl2: Rbl2<tm1b(EUCOMM)Hmgu>/Rbl2<+>
- Nos2: Nos2<tm1Mrl>/Nos2<tm1Mrl> PMID:11369002
- Fbxo9: Fbxo9<tm1b(EUCOMM)Hmgu>/Fbxo9<tm1b(EUCOMM)Hmgu>
- Gpr12: Gpr12<tm1Dgen>/Gpr12<tm1Dgen> PMID:16887097
- Slc24a4 (solute carrier family 24 (sodium/potassium/calcium exchanger), member 4): Slc24a4<tm1b(KOMP)Wtsi>/Slc24a4<+>
- Abcc2: Abcc2<tm1Dgen>/Abcc2<tm1Dgen> PMID:16421286; Abcc2<tm2b(KOMP)Wtsi>/Abcc2<tm2b(KOMP)Wtsi>
- Ano8: Ano8<em1(IMPC)J>/Ano8<em1(IMPC)J>
- Slc10a2: Slc10a2<tm1Pda>/Slc10a2<tm1Pda> PMID:12819193
- Ube2o (ubiquitin-conjugating enzyme E2O): Ube2o<tm1.1(KOMP)Mbp>/Ube2o<+>
- Armc10: Armc10<em1(IMPC)J>/Armc10<em1(IMPC)J>

Further genes annotated to more specific terms (115):
- Col6a3 (collagen, type VI, alpha 3)
- Dhrs7b (dehydrogenase/reductase 7B)
- Mtor (mechanistic target of rapamycin kinase)
- C1qtnf2 (C1q and tumor necrosis factor related protein 2)
- Pdcd6ip (programmed cell death 6 interacting protein)
- Lpin1 (lipin 1)
- Csnk1g3 (casein kinase 1, gamma 3)
- Prlhr (prolactin releasing hormone receptor)
- Cmklr2 (chemerin chemokine-like receptor 2)
- Orm2 (orosomucoid 2)
- Anapc15 (anaphase promoting complex C subunit 15)
- Hsf2bp (heat shock transcription factor 2 binding protein)
- Dnase2b (deoxyribonuclease II beta)
- Hlb476
- Edem1 (ER degradation enhancer, mannosidase alpha-like 1)
- Gm20646 (predicted gene 20646)
- Glra4 (glycine receptor, alpha 4 subunit)
- Resp18 (regulated endocrine-specific protein 18)
- Hlb561
- Rhpn1 (rhophilin, Rho GTPase binding protein 1)
- Ska2 (spindle and kinetochore associated complex subunit 2)
- Hlb594
- Cybrd1 (cytochrome b reductase 1)
- Dars2 (aspartyl-tRNA synthetase 2 (mitochondrial))
- Hlb396
- Kash5 (KASH domain containing 5)
- Pld5 (phospholipase D family member 5)
- Brd9 (bromodomain containing 9)
- Crygs (crystallin, gamma S)
- Lipa (lipase A, lysosomal acid type)
- Zfp532 (zinc finger protein 532)
- Ccdc77 (coiled-coil domain containing 77)
- Uts2 (urotensin 2)
- Hlb250
- Nelfcd (negative elongation factor complex member C/D, Th1l)
- Npy5r (neuropeptide Y receptor Y5)
- Cdca8 (cell division cycle associated 8)
- Apoa5 (apolipoprotein A-V)
- Rnf14 (ring finger protein 14)
- Wdr41 (WD repeat domain 41)
- Atxn7l2 (ataxin 7-like 2)
- Ltk (leukocyte tyrosine kinase)
- Nr1d1 (nuclear receptor subfamily 1, group D, member 1)
- Il12a (interleukin 12a)
- Trpm1 (transient receptor potential cation channel, subfamily M, member 1)
- Shkbp1 (Sh3kbp1 binding protein 1)
- Hlb397
- Hlb529
- Fgd4 (FYVE, RhoGEF and PH domain containing 4)
- Soat2 (sterol O-acyltransferase 2)
- Krt34 (keratin 34)
- Zbtb24 (zinc finger and BTB domain containing 24)
- Oxtr (oxytocin receptor)
- Pacrg (PARK2 co-regulated)
- Hlb212
- Adamts16 (ADAM metallopeptidase with thrombospondin type 1 motif 16)
- Tecr (trans-2,3-enoyl-CoA reductase)
- Tbx22 (T-box 22)
- Rapsn (receptor-associated protein of the synapse)
- Apof (apolipoprotein F)
- Rars2 (arginyl-tRNA synthetase 2, mitochondrial)
- Lrp6 (low density lipoprotein receptor-related protein 6)
- Eps15 (EGFR pathway substrate 15)
- Tmem87b (transmembrane protein 87B)
- Ppard (peroxisome proliferator activator receptor delta)
- Vps33b (vacuolar protein sorting 33B)
- Nr0b1 (nuclear receptor subfamily 0, group B, member 1)
- Impact (impact, RWD domain protein)
- Samd4 (sterile alpha motif domain containing 4)
- Hlb589
- Zfp644 (zinc finger protein 644)
- Apmap (adipocyte plasma membrane associated protein)
- Alox5 (arachidonate 5-lipoxygenase)
- Adcy2 (adenylate cyclase 2)
- Hlb477
- Apoc2 (apolipoprotein C2)
- Hlb586
- Gena391
- Elovl5 (ELOVL fatty acid elongase 5)
- Hlb211
- Med23 (mediator complex subunit 23)
- Smpd1 (sphingomyelin phosphodiesterase 1, acid lysosomal)
- Tnfsf4 (tumor necrosis factor (ligand) superfamily, member 4)
- Wdr45 (WD repeat domain 45)
- Smyd2 (SET and MYND domain containing 2)
- Shh (sonic hedgehog signaling molecule)
- Hlb592
- Slc9a9 (solute carrier family 9 (sodium/hydrogen exchanger), member 9)
- Padi3 (peptidyl arginine deiminase, type III)
- Mbtps1 (membrane-bound transcription factor peptidase, site 1)
- Fam186b (family with sequence similarity 186, member B)
- Usp11 (ubiquitin specific peptidase 11)
- hlb388
- Hlb446
- Lrp5 (low density lipoprotein receptor-related protein 5)
- Zfp605 (zinc finger protein 605)
- Park7 (Parkinson disease (autosomal recessive, early onset) 7)
- Tmem51 (transmembrane protein 51)
- Pon1 (paraoxonase 1)
- Pltp (phospholipid transfer protein)
- Ceacam23 (CEA cell adhesion moleculen23)
- Ydjc (YdjC homolog (bacterial))
- Lonp1 (lon peptidase 1, mitochondrial)
- Apob (apolipoprotein B)
- Adss2 (adenylosuccinate synthase 2)
- Nras (Nras proto-oncogene, GTPase)
- Il13 (interleukin 13)
- Apobec1 (apolipoprotein B mRNA editing enzyme, catalytic polypeptide 1)
- Ntrk2 (neurotrophic tyrosine kinase, receptor, type 2)
- Hlb280
- Acads (acyl-Coenzyme A dehydrogenase, short chain)
- Galnt11 (polypeptide N-acetylgalactosaminyltransferase 11)
- Hilpda (hypoxia inducible lipid droplet associated)
- Nxn (nucleoredoxin)
- Hlb240
